Chemical and Drug Induced Liver Injury
Homo sapiens, DisGeNET, all sources

UMLS: C4277682
Class: Disease or Syndrome

Score 0.3 or more (404):
ACTB, APOH, CA3, CAT, CYP2E1, GCLC, GPT, GSR, GSTM1, HMOX1, IL1B, ABCB1, POLG, TNF, VWF, NR1H4, HLA-A, HLA-DQB1, NAT2, ACTN4, ADAM8, AGT, AHR, ALB, ALDH9A1,
ALDOB, AMBP, ANXA2, ANXA6, APOA1, APOE, ARG1, ARNT, BAX, BDH1, BDKRB2, BLVRB, BTD, SERPING1, C3, CANX, SERPINA6, CDC25B, CDS1, CHRM3, CKB, CLU, ABCC2, COL3A1, CP,
CPS1, CRP, CSF3, CTNNB1, CTSE, CYP1A2, CYP2A6, CYP2B6, CYP2C19, CYP2C9, CYP3A4, CYP8B1, DBT, DDB1, GADD45A, DHFR, DLAT, DSC2, E2F1, ECHS1, EIF4EBP2, CELA1, ENO1, EPHX1, ERN1,
F3, ACSL1, FASN, FGA, FLT1, FMO3, NR5A2, GC, GDI1, GCLM, GOT1, GPD1, GRK4, CXCL1, GSN, GSTA4, GSTM2, GSTM3, GSTM4, GSTP1, GSTT1, HADHA, CFH, HLA-B, HLA-DRB1,
HMGB1, HPD, HPX, HRH2, HSPA5, IFNA2, IFNG, IGF1, IL1A, IL4, IL6, IL11, IL17A, IL18, CXCL10, IRAK1, ITPR1, JUND, KNG1, KRT8, KRT18, LBP, LCN2, LGALS3, FADS1,
LTF, MAT1A, DNAJB9, MDH1, ME1, MAP3K5, MMP2, MMP9, ABCC1, MST1, MST1R, MTHFR, NDUFS3, NFE2L2, NME2, NOTCH1, PNP, OGDH, P4HB, PAH, PC, PCOLCE, PCYT1A, PDK4, PGM1,
PLAT, PLG, PLS3, POLR2G, PON1, PPARA, MED1, PRKCD, PRKDC, PTGS2, PYGL, PZP, RASA1, RBP1, S100A11, CCL2, SHC1, SLPI, SOD1, SOD2, SOD3, SORD, SORL1, SPP1, SRP72,
SULT1E1, SULT2B1, SUOX, TALDO1, TBXA2R, TF, NR2F2, TGFBR1, TLR5, CCT3, TTR, COL14A1, VEGFA, VIM, TUBA1A, IL1R2, REEP5, USP5, ACOX3, TAGLN2, NR0B2, PEX11A, GGH, NR1I2, WASL,
SELENBP1, F2RL3, RGN, AIFM1, FCMR, LRAT, NREP, ADIPOQ, SLC22A8, FADS2, GSTO1, ATG5, GDA, EDEM1, PUM1, PAN2, XYLB, NR1I3, ABI1, NR1H3, ACTR3, AASS, BPNT1, TUBB4B, CAP1,
PDLIM5, PNRC1, IMMT, RIPK3, PARK7, CCT5, GANAB, BRD4, PANX1, HACL1, SLC13A4, HAVCR1, EIF2AK1, ERLEC1, CFAP20, NOX4, IL22, TMED7, LAP3, HAO2, ATP6V1D, DHRS7, SPIN2A, UGT1A9, OCIAD1,
TMEM38B, ECHDC1, DNAJC12, MCCC1, COQ9, SENP2, TCTN1, UBA5, UNC93B1, MAP1LC3B, SESN2, SLC10A7, TMEM164, TMEM117, DGAT2, ATOH8, CADPS2, SNX18, RDH13, SGF29, SLC25A29, MTPN, CCDC80, NFXL1, ALDH1L2,
PPTC7, ZDHHC23, PTF1A, H19, MALAT1, MIRLET7B, MIRLET7C, MIRLET7D, MIRLET7G, MIRLET7I, MIR100, MIR107, MIR10A, MIR10B, MIR1-1, MIR122, MIR125B1, MIR125B2, MIR130A, MIR130B, MIR132, MIR141, MIR142, MIR143, MIR148A,
MIR149, MIR150, MIR152, MIR17, MIR18A, MIR181C, MIR188, MIR191, MIR192, MIR193A, MIR194-1, MIR19A, MIR200C, MIR21, MIR210, MIR217, MIR218-1, MIR22, MIR221, MIR222, MIR23A, MIR23B, MIR27B, MIR29B2, MIR29C,
MIR301A, MIR30A, MIR30B, MIR320A, MIR34A, MIR34C, MIR93, MIR99A, SULT1C3, MIR328, MIR335, MIR337, MIR338, MIR342, MIR345, MIR367, MIR361, MIR378A, MIR423, MIR362, MIR452, MIR410, MIR193B, MIR497, MIR499A,
MIR503, MIR505, MIR483, MIR484, MIR455, MIR33B, MIR421, MIR532, MIR574, MIR589, MIR592, MIR625, MIR627, MIR629, MIR651, MIR660, CCR2, MIR766, MIR744, MIR877, MIR885, MIR1468, MIR1246, MIR1247, MIR1249,
MIR1307, MIR1306, MIR1285-1, MIR1291, MIR1260A, MIR1304, MIR1290, MIR1303, MIR764, MIR378C, MIR1260B, MIR3615, MIR4448, MIR4507, MIR151B, MIR4516, MIR378I, MIR3591, MIR4492, MIR1343, MIR5588, MIR5196, MIR6815, MIR6852, MIR7704,
MIR4433B, MIR7977, MIR1273H, MIR6741

Score 0.1 to 0.3 (57):
ADA AK4 ALDH2 FAS BAD CAST CASP8 LTB4R COMT CPB2 CYP2A7 NQO1 ENDOG ENG FTL G6PD GFER GGT1 H2AX HBA2 HPRT1 HSPA8 LPL KITLG MT-ND6
OAS1 ENPP2 SERPINA1 SLC10A1 TLR4 FADD CABP1 FGF21 HAMP OR51E2 GPT2 MIR106B LRBA PPARG PTPRD RAD51B ROBO1 ST6GAL1 TBXAS1 TPD52 NEBL TSBP1 HCP5 RAB31 ASTN2
CAMTA1 SYTL2 CCDC14 SYT14 C19orf81 LINC01266 TSBP1-AS1
